Vaccinia virus Ankara transcription termination factor
Homo sapiens, Enrichr library Virus-Host PPI P-HIPSTer 2020

Set type: human proteins that interact, or are predicted to interact, with a virus or viral protein
Resource: http://phipster.org/

Genes (39):
- ATM (ATM serine/threonine kinase)
- BLM (BLM RecQ like helicase)
- BRCA1 (BRCA1 DNA repair associated)
- CHD1 (chromodomain helicase DNA binding protein 1)
- CHD1L (chromodomain helicase DNA binding protein 1 like)
- CHD2 (chromodomain helicase DNA binding protein 2)
- CHD4 (chromodomain helicase DNA binding protein 4)
- CHD5 (chromodomain helicase DNA binding protein 5)
- DDX1 (DEAD-box helicase 1)
- DDX21 (DExD-box helicase 21)
- DDX3X (DEAD-box helicase 3 X-linked)
- DDX5 (DEAD-box helicase 5)
- EIF4A1 (eukaryotic translation initiation factor 4A1)
- EIF4A3 (eukaryotic translation initiation factor 4A3)
- EIF4G3 (eukaryotic translation initiation factor 4 gamma 3)
- ELAVL1 (ELAV like RNA binding protein 1)
- EP400 (E1A binding protein p400)
- ERCC6L2 (ERCC excision repair 6 like 2)
- GLE1 (GLE1 RNA export mediator)
- GRB2 (growth factor receptor bound protein 2)
- INO80 (INO80 complex ATPase subunit)
- MAGOH (mago homolog, exon junction complex subunit)
- PAICS (phosphoribosylaminoimidazole carboxylase and phosphoribosylaminoimidazolesuccinocarboxamide synthase)
- PDCD4 (programmed cell death 4)
- SMARCA4 (SWI/SNF related BAF chromatin remodeling complex subunit ATPase 4)
- SMARCA5 (SNF2 related chromatin remodeling ATPase 5)
- SMARCAD1 (SNF2 related chromatin remodeling ATPase with DExD box 1)
- SMARCAL1 (SNF2 related chromatin remodeling annealing helicase 1)
- SRC (SRC proto-oncogene, non-receptor tyrosine kinase)
- STAT1 (signal transducer and activator of transcription 1)
- STAT3 (signal transducer and activator of transcription 3)
- TK1 (thymidine kinase 1)
- TTF2 (transcription termination factor 2)
- VCP (valosin containing protein)
- YWHAE (tyrosine 3-monooxygenase/tryptophan 5-monooxygenase activation protein epsilon)
- YWHAG (tyrosine 3-monooxygenase/tryptophan 5-monooxygenase activation protein gamma)
- YWHAQ (tyrosine 3-monooxygenase/tryptophan 5-monooxygenase activation protein theta)
- YWHAZ (tyrosine 3-monooxygenase/tryptophan 5-monooxygenase activation protein zeta)
- ZRANB3 (zinc finger RANBP2-type containing 3)
